Organism: Homo sapiens
Source: ChEA3 tissue library, lung
Content: genes co-expressed with the factor in samples of this tissue

Co-expressed genes (300):
ZC3H11A, MIB1, TTC3, GTF2I, ZBED6, ZMYM4, CASK, PRR14L, TMTC4, SUCO, ZMYM2, CHD6, FAT1, MEX3C, CUL7, SCAF8, ZBTB41, ZKSCAN1, TNKS, SMARCC1, SETD5, DIP2B, TP53BP1, CEP350, VANGL2,
TOP2B, CAMSAP2, CAPRIN1, MEX3A, TPR, PTK7, CLASP1, ENTPD7, SOS1, DSP, PRKCI, MPZL1, NET1, MED23, CTPS2, SMARCA1, FAM117B, TET1, GSK3B, AFF4, RPS6KC1, RBAK, TCF20, RANBP2, GOLGB1,
MED13, UBXN7, PLEKHA8, RYK, SMAD5, FNBP1L, BIVM-ERCC5, ASH1L, NF1, SIX4, SP1, ANKRD17, PTPRK, NSD1, RAB3GAP2, ZNF711, TBC1D16, SP3, ZNF532, ANKRD50, PUM1, ZBTB5, RNF169, PPP4R2, CILK1,
ZBTB39, TRIP12, TRIM24, SESN3, EDEM3, MED14, KDM1A, PRRC1, COPG2, CNOT1, DOCK1, RLIM, TOMM20, UBR5, ALDH18A1, USP34, ZNF436, TEAD2, LRP6, STRN, TUT4, ZKSCAN8, NUDT4, UBR3, PERP,
RBM12B, COPA, RFX7, ATP11B, PHF3, PRRC2C, USP24, CRYBG3, SETD2, JADE3, PBRM1, REPS1, KLHL11, FUBP1, ZNF460, CREB3L2, RAVER2, BPTF, ATP9A, HOOK1, TMEM131, ZNF281, PSD3, TULP4, KIF1B,
WDFY3, RB1CC1, MIA3, CCDC6, SEC24A, TRIM2, GTF2IP4, FEM1B, MAP3K7, AMOT, NFYA, CHD8, NECTIN4, YOD1, MARCKSL1, ZNF84, VCAN, ZSCAN23, FXR1, COL4A5, EHF, LTN1, KLHL23, NUP133, ADGRA3,
RBFOX2, BCL9, KLHDC10, BRWD3, CBX5, ZNF776, BRPF3, STOX2, MAGED4B, ZMYM3, IRF6, GJB6, ROBO1, SAMTOR, ANKIB1, ZFP62, QSER1, MTRNR2L8, EFNB3, ARFGEF2, TCAF1, DYRK2, SACK1B, SOX4, GPR161,
NUFIP2, PSME4, OXR1, ZNF678, NIPBL, DLG5, PIK3CA, FHIP1A, TCF12, LIG3, CDC42BPA, STX6, PTGFRN, PPP2R3A, COPB1, NYNRIN, YES1, TMEM181, SF3B1, NSD3, ACBD3, IL17RD, AHCTF1, PIK3C2A, BRAF,
RANBP9, CTNNB1, TET3, GAREM1, NCKAP1, CDH1, COPB2, ZNF462, FNDC3B, ENC1, ITGAV, ARHGAP32, MMP16, CELSR2, LMAN1, ESRP1, PHIP, ZKSCAN2, TNFRSF19, SMARCAD1, SPAST, KPNA4, CRISPLD1, ZBED4, SOX9,
XPR1, MTRNR2L12, KCTD3, CD2AP, TMEM263, DNAJC13, MTOR, CLSTN1, MTX3, COPG1, ZNF300, SLC39A6, ZNF451, DDR1, IGSF3, SYT7, ALMS1, PGAP1, ENAH, UBN2, CDK13, PLLP, YME1L1, TASOR2, EPRS1,
HUWE1, KIAA1217, MTRNR2L11, LPGAT1, B3GALT2, SLC25A39P1, BIRC6, DHX9, ZNF292, CLTC, DLG1, SALL2, ATAT1, DSC2, PRKD3, SH3PXD2A, DSG2, SCYL2, PIAS3, DLG3, TENM4, DICER1, PDS5A, APPBP2, LAPTM4B,
ST8SIA2, UBE3A, ZNF254, ZNF510, EFS, ICE1, GTF3C1, POGK, CCDC117, KIDINS220, ZZZ3, SMO, HELZ, NBEAL1, RALGPS2, DESI2, RALGAPB, USP9X, HEBP2, ERBB3, FRS2, RBM12, COG3, CDK6, MFN1

Transcription factor: KDM5B (lysine demethylase 5B)
